# Prrx1 (paired related homeobox 1)

Organism: Mus musculus
Source: RegNetwork

Targets (4):
- Alx4 (aristaless-like homeobox 4)
- Srf (serum response factor)
- Agt (angiotensinogen)
- Sox8 (SRY (sex determining region Y)-box 8)
